Organism: Mus musculus
Source: miEAA, GO Annotations mature

microRNAs (2):
mmu-miR-145a-5p mmu-miR-34a-5p

microRNA set: positive regulation of fibroblast migration (GO:0010763)
